sn-glycerol 1-phosphatase activity
Homo sapiens, Gene Ontology annotations

Catalysis of the reaction: H2O + sn-glycerol 1-phosphate = glycerol + phosphate.

Identifier: GO:0000121
Parent terms: is a phosphatase activity
Aspect: molecular function
Evidence codes: EXP inferred from experiment; IEA electronic annotation

Genes annotated directly (1):
- PGP (phosphoglycolate phosphatase): enables, EXP PMID:26755581; IEA
